# protein localization to plasma membrane (GO:0072659)

Organism: Danio rerio
Source: FishEnrichr library GO Biological Process GeneRIF Predicted zscore
Set type: genes predicted for the term from their co-expression with genes already linked to it

Genes (37):
scube1, hspg2, pdha1b, tie1, rhol, lrp5, smad3a, egfra, zdhhc16a, kdm6ba, hs3st3l, slc6a9, smad7, il6st, mef2ca, notch1b, pdlim5a, dll4, guca1ab.1, macf1a, epas1b, eng, ldb2a, diaph2, kdr,
mul2, quob, tgfb1a, rho, tll1, robo4, abrab, kdrl, heg1, lef1, pde6c, fat1a
